# branch elongation involved in mammary gland duct branching

Organism: Rattus norvegicus
Source: Gene Ontology annotations
Aspect: biological process
Evidence codes: ISO sequence orthology

The developmental growth process in which a branch of a mammary gland duct elongates.

Genes annotated directly (1):
- Tgfb1 (transforming growth factor, beta 1): acts upstream of or within, ISO

Further genes annotated to more specific terms (5):
- Areg (amphiregulin)
- Esr1 (estrogen receptor 1)
- Med1 (mediator complex subunit 1)
- Tfap2c (transcription factor AP-2 gamma)
- Wnt5a (Wnt family member 5A)

Identifier: GO:0060751
Synonyms: mammary gland duct branch elongation
Parent terms: is a branch elongation of an epithelium; part of branching involved in mammary gland duct morphogenesis
Child terms with annotated genes: dichotomous subdivision of terminal units involved in mammary gland duct morphogenesis (2); epithelial cell proliferation involved in mammary gland duct elongation (5)
